Organism: Homo sapiens
Source: Enrichr library Virus-Host PPI P-HIPSTer 2020
Set type: human proteins that interact, or are predicted to interact, with a virus or viral protein
Resource: http://phipster.org/

Genes (52):
YWHAQ, YWHAH, ILK, FN1, YWHAZ, SVEP1, BAG3, CFHR5, SELP, SFN, YWHAE, ELAVL1, MASP2, STAT1, CFH, ARHGEF4, SELE, ARRB2, CD46, CFHR2, CSMD2, PFAS, KAZALD1, F13B, CXADR,
EP300, CFHR1, STAT3, CD55, SRC, CSMD1, GRB2, VSIG8, BRCA1, APP, SEZ6L, VCAM1, APOH, NRG2, YWHAG, TTN, YWHAB, C4BPA, CD8A, SMAD3, HLA-DMA, SEZ6L2, ATM, CSMD3, PABPC1,
C2, B2M

Set: Human mastadenovirus B fiber (gene: L5)
